Phenotype: Polyphagia
Species: Homo sapiens
Database: Human Phenotype Ontology gene annotations
Description: A neurological anomaly with gross overeating associated with an abnormally strong desire or need to eat.
Identifier: HP:0002591
Synonyms: Hyperphagia; Voracious appetite
Parent terms: is a Abnormal eating behavior

Genes with this phenotype in their diseases (83):
- ABCC8 (ATP binding cassette subfamily C member 8): Autosomal dominant hyperinsulinism due to SUR1 deficiency (ORPHA:276575, occasional)
- ACBD6 (acyl-CoA binding domain containing 6): neurodevelopmental disorder with progressive movement abnormalities (OMIM:620785, 1/45)
- ADCY3 (adenylate cyclase 3): body mass index quantitative trait locus 19 (OMIM:617885, 4/4)
- ADNP (activity dependent neuroprotector homeobox): Helsmoortel-Van der Aa syndrome (ORPHA:404448, frequent); ADNP-related multiple congenital anomalies - intellectual disability - autism spectrum disorder (OMIM:615873, 1/10)
- AGPAT2 (1-acylglycerol-3-phosphate O-acyltransferase 2): congenital generalized lipodystrophy type 1 (OMIM:608594)
- ALMS1 (ALMS1 centrosome and basal body associated protein): Alström syndrome (ORPHA:64, frequent)
- ATP10A (ATPase phospholipid transporting 10A (putative)): Angelman syndrome due to imprinting defect in 15q11-q13 (ORPHA:411515, frequent)
- ATP5F1B (ATP synthase F1 subunit beta): hypermetabolism due to uncoupled mitochondrial oxidative phosphorylation 2 (OMIM:620085, 2/2)
- BBS9 (Bardet-Biedl syndrome 9): Bardet-Biedl syndrome 9 (OMIM:615986, 1/1)
- BRAF (B-Raf proto-oncogene, serine/threonine kinase): Craniopharyngioma (ORPHA:54595, occasional)
- BSCL2 (BSCL2 lipid droplet biogenesis associated, seipin): congenital generalized lipodystrophy type 2 (OMIM:269700)
- CASZ1 (castor zinc finger 1): 1p36 deletion syndrome (ORPHA:1606, occasional)
- CHD8 (chromodomain helicase DNA binding protein 8): 14q11.2 microduplication syndrome (ORPHA:261229, frequent)
- CTNNB1 (catenin beta 1): Craniopharyngioma (ORPHA:54595, occasional)
- EZH2 (enhancer of zeste 2 polycomb repressive complex 2 subunit): Weaver syndrome (OMIM:277590, 2/3)
- FAM177A1 (family with sequence similarity 177 member A1): neurodevelopmental disorder with white matter abnormalities and gait disturbance (OMIM:621152, 1/1)
- FASTKD5 (FASTK mitochondrial RNA regulator 5): (OMIM:621431, 1/1)
- GABRD (gamma-aminobutyric acid type A receptor subunit delta): 1p36 deletion syndrome (ORPHA:1606, occasional)
- GNAS (GNAS complex locus): Pseudohypoparathyroidism type 1A (ORPHA:79443, frequent); Pseudohypoparathyroidism type 1C (ORPHA:79444, frequent)
- GPR101 (G protein-coupled receptor 101): Chromosome Xq26.3 Duplication Syndrome (OMIM:300942)
- GRN (granulin precursor): GRN-related frontotemporal lobar degeneration with Tdp43 inclusions (OMIM:607485)
- HERC2 (HECT and RLD domain containing E3 ubiquitin protein ligase 2): Prader-Willi syndrome (OMIM:176270, 105/165)
- HNF1A (HNF1 homeobox A): Hyperinsulinism due to HNF1A deficiency (ORPHA:324575, occasional); type 1 diabetes mellitus 1 (OMIM:222100)
- HSPG2 (heparan sulfate proteoglycan 2): 1p36 deletion syndrome (ORPHA:1606, occasional)
- HTT (huntingtin): Huntington disease (ORPHA:399, occasional)
- IFT74 (intraflagellar transport 74): Bardet-Biedl syndrome 22 (OMIM:617119, 1/1)
- IL6 (interleukin 6): type 1 diabetes mellitus 1 (OMIM:222100)
- KCNAB2 (potassium voltage-gated channel subfamily A regulatory beta subunit 2): 1p36 deletion syndrome (ORPHA:1606, occasional)
- KCNJ11 (potassium inwardly rectifying channel subfamily J member 11): Autosomal dominant hyperinsulinism due to Kir6.2 deficiency (ORPHA:276580, occasional)
- LEP (leptin): Obesity due to congenital leptin deficiency (ORPHA:66628, very frequent); obesity due to congenital leptin deficiency (OMIM:614962, 2/2)
- LEPR (leptin receptor): obesity due to leptin receptor gene deficiency (OMIM:614963); Obesity due to leptin receptor gene deficiency (ORPHA:179494, very frequent)
- LRRC7 (leucine rich repeat containing 7): autosomal dominant intellectual developmental disorder 77 (OMIM:621415, 1/1)
- LUZP1 (leucine zipper protein 1): 1p36 deletion syndrome (ORPHA:1606, occasional)
- MAGEL2 (MAGE family member L2): Prader-Willi syndrome (OMIM:176270, 105/165); Prader-Willi syndrome due to maternal uniparental disomy of chromosome 15 (ORPHA:98754, frequent); Prader-Willi syndrome due to paternal deletion of 15q11q13 type 2 (ORPHA:177904, very frequent); 4 more
- MAN1B1 (mannosidase alpha class 1B member 1): MAN1B1-CDG (ORPHA:397941, occasional)
- MAPT (microtubule associated protein tau): Pick disease (OMIM:172700); semantic dementia (OMIM:600274)
- MBD5 (methyl-CpG binding domain protein 5): 2q23.1 microdeletion syndrome (ORPHA:228402, frequent); intellectual developmental disorder, autosomal dominant 1 (OMIM:156200)
- MC4R (melanocortin 4 receptor): Obesity due to melanocortin 4 receptor deficiency (ORPHA:71529, very frequent); (OMIM:618406)
- MEN1 (menin 1): Insulinoma (ORPHA:97279, frequent)
- MKRN3 (makorin ring finger protein 3): Prader-Willi syndrome (OMIM:176270, 105/165)
- MKRN3-AS1 (MKRN3 antisense RNA 1): Prader-Willi syndrome (OMIM:176270, 105/165)
- MMP23B (matrix metallopeptidase 23B): 1p36 deletion syndrome (ORPHA:1606, occasional)
- MN1 (MN1 proto-oncogene, transcriptional regulator): CEBALID syndrome (OMIM:618774, 3/3)
- MYT1L (myelin transcription factor 1 like): intellectual developmental disorder, autosomal dominant 39 (OMIM:616521, 6/10); MYT1L-related developmental delay-intellectual disability-obesity syndrome (ORPHA:647799, frequent)
- NDN (necdin, MAGE family member): Prader-Willi syndrome due to maternal uniparental disomy of chromosome 15 (ORPHA:98754, frequent); Prader-Willi syndrome due to paternal deletion of 15q11q13 type 2 (ORPHA:177904, very frequent); Prader-Willi syndrome due to paternal deletion of 15q11q13 type 1 (ORPHA:177901, frequent); 1 more
- NPAP1 (nuclear pore associated protein 1): Prader-Willi syndrome (OMIM:176270, 105/165)
- NTRK2 (neurotrophic receptor tyrosine kinase 2): obesity, hyperphagia, and developmental delay (OMIM:613886, 1/1)
- OCA2 (OCA2 melanosomal transmembrane protein): Prader-Willi syndrome due to maternal uniparental disomy of chromosome 15 (ORPHA:98754, frequent); Prader-Willi syndrome due to paternal deletion of 15q11q13 type 2 (ORPHA:177904, very frequent); Prader-Willi syndrome due to paternal deletion of 15q11q13 type 1 (ORPHA:177901, frequent)
- OFD1 (OFD1 centriole and centriolar satellite protein): Joubert syndrome 10 (OMIM:300804, 1/1)
- PCSK1 (proprotein convertase subtilisin/kexin type 1): Obesity due to prohormone convertase I deficiency (ORPHA:71528, very frequent)
- PDPN (podoplanin): 1p36 deletion syndrome (ORPHA:1606, occasional)
- POMC (proopiomelanocortin): Obesity due to pro-opiomelanocortin deficiency (ORPHA:71526, very frequent); obesity due to pro-opiomelanocortin deficiency (OMIM:609734, 1/2)
- PPP2R5C (protein phosphatase 2 regulatory subunit B'gamma): Houge-Janssens syndrome 4 (OMIM:621185, 1/1)
- PRDM16 (PR/SET domain 16): 1p36 deletion syndrome (ORPHA:1606, occasional)
- PREPL (prolyl endopeptidase like): Hypotonia-cystinuria syndrome (ORPHA:163690, very frequent)
- PRKCZ (protein kinase C zeta): 1p36 deletion syndrome (ORPHA:1606, occasional)
- PSEN1 (presenilin 1): Pick disease (OMIM:172700); semantic dementia (OMIM:600274)
- PWAR1 (Prader Willi/Angelman region RNA 1): Prader-Willi syndrome (OMIM:176270, 105/165)
- PWRN1 (Prader-Willi region non-protein coding RNA 1): Prader-Willi syndrome (OMIM:176270, 105/165)
- RERE (arginine-glutamic acid dipeptide repeats): 1p36 deletion syndrome (ORPHA:1606, occasional)
- RFX7 (regulatory factor X7): intellectual developmental disorder, autosomal dominant 71, with behavioral abnormalities (OMIM:620330, 1/14)
- SATB2 (SATB homeobox 2): SATB2-associated syndrome due to a chromosomal rearrangement (ORPHA:251028, occasional)
- SETD2 (SET domain containing 2, histone lysine methyltransferase): Luscan-Lumish syndrome (OMIM:616831)
- SH2B1 (SH2B adaptor protein 1): Severe early-onset obesity-insulin resistance syndrome due to SH2B1 deficiency (ORPHA:329249, very frequent)
- SIM1 (SIM bHLH transcription factor 1): Obesity due to SIM1 deficiency (ORPHA:369873, very frequent); 6q16 microdeletion syndrome (ORPHA:171829, frequent); SIM1-related Prader-Willi-like syndrome (ORPHA:398079, frequent)
- SKI (SKI proto-oncogene): 1p36 deletion syndrome (ORPHA:1606, occasional)
- SLC2A3 (solute carrier family 2 member 3): Huntington disease (ORPHA:399, occasional)
- SLC3A1 (solute carrier family 3 member 1): Hypotonia-cystinuria syndrome (ORPHA:163690, very frequent)
- SLC5A2 (solute carrier family 5 member 2): familial renal glucosuria (OMIM:233100)
- SNHG14 (small nucleolar RNA host gene 14): Prader-Willi syndrome (OMIM:176270, 105/165)
- SNORD115-1 (small nucleolar RNA, C/D box 115-1): Prader-Willi syndrome (OMIM:176270, 105/165)
- SNORD116-1 (small nucleolar RNA, C/D box 116-1): Prader-Willi syndrome (OMIM:176270, 105/165)
- SNRPN (small nuclear ribonucleoprotein polypeptide N): Prader-Willi syndrome due to maternal uniparental disomy of chromosome 15 (ORPHA:98754, frequent); Prader-Willi syndrome due to paternal deletion of 15q11q13 type 2 (ORPHA:177904, very frequent); Prader-Willi syndrome due to paternal deletion of 15q11q13 type 1 (ORPHA:177901, frequent); 2 more
- SPEN (spen family transcriptional repressor): 1p36 deletion syndrome (ORPHA:1606, occasional)
- SRRM2 (serine/arginine repetitive matrix 2): intellectual developmental disorder, autosomal dominant 72 (OMIM:620439, 4/22)
- SUPT16H (SPT16 homolog, facilitates chromatin remodeling subunit): 14q11.2 microduplication syndrome (ORPHA:261229, frequent)
- TRANK1 (tetratricopeptide repeat and ankyrin repeat containing 1): Kleine-Levin syndrome (ORPHA:33543, frequent)
- UBE3A (ubiquitin protein ligase E3A): Angelman syndrome due to imprinting defect in 15q11-q13 (ORPHA:411515, frequent)
- UBE4B (ubiquitination factor E4B): 1p36 deletion syndrome (ORPHA:1606, occasional)
- UCP2 (uncoupling protein 2): Hyperinsulinism due to UCP2 deficiency (ORPHA:276556, occasional)
- YY1 (YY1 transcription factor): Insulinoma (ORPHA:97279, frequent)
- ZFX (zinc finger protein X-linked): intellectual developmental disorder, X-linked, syndromic 37 (OMIM:301118, 1/18)
- ZSCAN10 (zinc finger and SCAN domain containing 10): otofacial neurodevelopmental syndrome (OMIM:620910, 1/7)
